# CUCAAAU

Organism: Homo sapiens
Source: miEAA, miRBase Seed family mature

microRNAs (1):
hsa-miR-372-5p
